CTD Gene-Disease Associations
Organism: Homo sapiens
Source: Harmonizome
Disease-gene interactions from manually curated literature

MYO15A (Deafness, Autosomal Recessive 3)
DCLRE1C (Severe combined immunodeficiency with sensitivity to ionizing radiation)
PRRT2 (Episodic Kinesigenic Dyskinesia 1)
OXCT1 (Succinyl-CoA:3-oxoacid CoA transferase deficiency; Succinyl-CoA:3-ketoacid CoA transferase deficiency (SCOTD) is a defect in ketone body utilization characterized by severe, potentially fatal intermittent episodes of ketoacidosis. (Orphanet Rare Disease Ontology, Orphanet_832))
PROC (Congenital thrombotic disease, due to Protein C deficiency)
EHMT1 (Kleefstra Syndrome; Kleefstra syndrome (KS) is a genetic disorder characterized by intellectual disability, childhood hypotonia, severe expressive speech delay and a distinctive facial appearance with a spectrum of additional clinical features. (Orphanet Rare Disease Ontology, Orphanet_261494))
WT3 (Wilms Tumor 3)
GLMN (Glomus vagale tumors)
VPS13D (Spinocerebellar ataxia, autosomal recessive 4)
GCNT2 (CATARACT, CONGENITAL OR JUVENILE)
EBR3 (Epidermolysis Bullosa Dystrophica Neurotrophica)
OXT (Fetal Distress)
SLSN3 (Senior-Loken Syndrome 3)
SPAST (Spastic paraplegia 4, autosomal dominant)
DMGDH (Dimethylglycine Dehydrogenase Deficiency; Dimethylglycine dehydrogenase deficiency is an extremely rare autosomal recessive glycine metabolism disorder characterized clinically in the single reported case to date by muscle fatigue and a fish-like odor. (Orphanet Rare Disease Ontology, Orphanet_243343))
PRKCSH, PKD1, SEC63 (Polycystic Kidney Diseases)
FOXE3 (Aphakia, congenital primary; OMIM mapping confirmed by DO. [SN]. (Human Disease Ontology, DOID_11367))
ADAMTS13, FCGR2C, TNF (Purpura, Thrombocytopenic, Idiopathic)
CTRCT35 (Cataract, Congenital Nuclear, Autosomal Recessive 1)
RSCIS (Radiation Sensitivity Chromosome Instability Syndrome, Autosomal Dominant)
MUTYH (Colorectal Adenomatous Polyposis, Autosomal Recessive)
CD3D, CD3E, PTPRC, IL7R (Severe Combined Immunodeficiency, Autosomal Recessive, T Cell Negative, B Cell Positive, NK Cell Positive)
HSPB1 (Charcot-Marie-Tooth disease, Type 2F)
C3 (Macular Degeneration, Age-Related, 9)
PHKG2 (Glycogen Storage Disease IXC)
MTBSX (MYCOBACTERIUM TUBERCULOSIS, SUSCEPTIBILITY TO, X-LINKED)
ACY1 (Aminoacylase 1 deficiency)
INPP5E (MORM syndrome)
EFEMP2, FBLN5, LOX (CUTIS LAXA, AUTOSOMAL RECESSIVE, TYPE IA)
ROR2 (Robinow syndrome, autosomal recessive)
